Gene list: NRF1
Species: Homo sapiens
Database: Enrichr library Transcription Factor PPIs
Set type: proteins that physically interact with the named protein or belong to its complex

Genes (10):
CDC42, CDK1, DYNLL1, MAFF, MAFK, NFE2L2, PARP1, PPARGC1A, PPRC1, UBC
